# abnormal visceral endoderm morphology

Organism: Mus musculus (genes given as human orthologs)
Source: Harmonizome dataset MPO Gene-Phenotype Associations
Set type: phenotype
Association: gene-phenotype associations from phenotyping studies of knockout mice
Measurement: association by various assays depending on phenotype

any structural anomaly of the primitive endoderm-derived tissue which remains in contact with and surrounds the extra-embryonic ectoderm and the epiblast and provides signals for the differentiation and patterning of the epiblast; a small number of visceral endoderm cells also contribute to the endoderm of the embryonic gut (Mammalian Phenotype Ontology, MP_0011186)

Genes (54):
- ACVR1 (activin A receptor type 1)
- ACVR1B (activin A receptor type 1B)
- AMOT (angiomotin)
- APC (APC regulator of Wnt signaling pathway)
- ARC (activity regulated cytoskeleton associated protein)
- ARF4 (ARF GTPase 4)
- BMPR1A (bone morphogenetic protein receptor type 1A)
- BPTF (bromodomain PHD finger transcription factor)
- BRCA1 (BRCA1 DNA repair associated)
- CENPU (centromere protein U)
- CNBP (CCHC-type zinc finger nucleic acid binding protein)
- CRIPTO (cripto, EGF-CFC family member)
- CUBN (cubilin)
- DAB2 (DAB adaptor protein 2)
- DAD1 (defender against cell death 1)
- DHX9 (DExH-box helicase 9)
- DLD (dihydrolipoamide dehydrogenase)
- ENPP2 (ectonucleotide pyrophosphatase/phosphodiesterase 2)
- FLRT3 (fibronectin leucine rich transmembrane protein 3)
- FOSL1 (FOS like 1, AP-1 transcription factor subunit)
- FRS2 (fibroblast growth factor receptor substrate 2)
- GATA6 (GATA binding protein 6)
- GDF3 (growth differentiation factor 3)
- HHEX (hematopoietically expressed homeobox)
- HNF1B (HNF1 homeobox B)
- HTT (huntingtin)
- ITGB1 (integrin subunit beta 1)
- LAMA1 (laminin subunit alpha 1)
- LAMTOR1 (late endosomal/lysosomal adaptor, MAPK and MTOR activator 1)
- MAPK1 (mitogen-activated protein kinase 1)
- MED12 (mediator complex subunit 12)
- MESD (mesoderm development LRP chaperone)
- MYH9 (myosin heavy chain 9)
- NF2 (NF2, moesin-ezrin-radixin like (MERLIN) tumor suppressor)
- NODAL (nodal growth differentiation factor)
- NR5A2 (nuclear receptor subfamily 5 group A member 2)
- PIK3C3 (phosphatidylinositol 3-kinase catalytic subunit type 3)
- PIKFYVE (phosphoinositide kinase, FYVE-type zinc finger containing)
- PKNOX1 (PBX/knotted 1 homeobox 1)
- PLPP3 (phospholipid phosphatase 3)
- POFUT2 (protein O-fucosyltransferase 2)
- POU2F1 (POU class 2 homeobox 1)
- QKI (QKI, KH domain containing RNA binding)
- RAB7A (RAB7A, member RAS oncogene family)
- RYBP (RING1 and YY1 binding protein)
- SERPINB5 (serpin family B member 5)
- SMAD1 (SMAD family member 1)
- SMAD2 (SMAD family member 2)
- SMAD4 (SMAD family member 4)
- TRIM33 (tripartite motif containing 33)
- TSG101 (tumor susceptibility 101)
- TXNRD1 (thioredoxin reductase 1)
- ZFR (zinc finger RNA binding protein)
- ZIC3 (Zic family zinc finger 3)

Link: http://www.informatics.jax.org/searches/Phat.cgi?id=MP:0011186
